# purine nucleoside metabolic process

Organism: Homo sapiens
Source: Gene Ontology annotations
Aspect: biological process
Evidence codes: IBA biological aspect of ancestor; IDA direct assay; IEA electronic annotation

The chemical reactions and pathways involving one of a family of organic molecules consisting of a purine base covalently bonded to a sugar ribose (a ribonucleoside) or deoxyribose (a deoxyribonucleoside).

Genes annotated directly (3):
- MACROD1 (mono-ADP ribosylhydrolase 1): involved in, IDA PMID:21257746; IBA; IEA
- MACROD2 (mono-ADP ribosylhydrolase 2): involved in, IDA PMID:21257746; IBA; IEA
- OARD1 (O-acyl-ADP-ribose deacylase 1): involved in, IDA PMID:21849506; IBA

Further genes annotated to more specific terms (27):
ACP3, ADA, ADA2, ADI1, ADK, AHCY, AHCYL1, AHCYL2, APIP, BLOC1S6, DGUOK, ENOPH1, ENPP4, GDA, GNMT, HPRT1, MAPDA, MRI1, MTAP, MTRR, NT5C1A, NT5C1B, NUDT1, PGM2, PNP,
PRTFDC1, XDH

Identifier: GO:0042278
Synonyms: purine nucleoside metabolism
Parent terms: is a nucleoside metabolic process; is a purine-containing compound metabolic process
Child terms with annotated genes: purine nucleoside catabolic process (8); purine nucleoside biosynthetic process (7); purine deoxyribonucleoside metabolic process (4); purine ribonucleoside metabolic process (25)
